abdominal 2 lateral campaniform sensillum lc1
Drosophila melanogaster, FlyBase phenotype annotations (phenotypic class, or the anatomical structure affected)

Any abdominal lateral campaniform sensillum lc1 (FBbt:00002855) that is part of some abdominal segment 2 (FBbt:00000023).

Identifier: FBbt:00002857
Synonyms: abdominal 2 lateral sensillum campaniformium lc1
Parent terms: is a abdominal lateral campaniform sensillum lc1; part of larval abdominal segment 2

Genes whose perturbation gives this phenotype (1):
- Nrg (Neuroglian): Nrg<l10> (larval stage, heat sensitive) PMID:9058324
